Transcription factor: HOXB8 (homeobox B8)
Species: Homo sapiens
Database: ChEA3 tissue library, ovary
Content: genes co-expressed with the factor in samples of this tissue

Co-expressed genes (300):
HOXB6, HOXB5, HOXB9, RBM17P1, DDX43P3, HOXB3, AC006026.9, ANO3, PLA2G3, CTD-2160D9.1, HOXB7, RP11-392E22.9, RP11-323I15.3, TRBV26OR9-2, MSRB3, HGF, RP11-494O16.3, LBX1, AC104451.2, RPS7P9, RIPPLY2, SH3BGR, HMGB3P18, GJA1, HCG4P3,
MYO18A, PRSS3P4, RP11-776K3.1, LHX8, TMEM117, RP11-328P23.2, PLPPR3, TMEM179, PGPEP1L, CXADRP3, LIX1L, COLGALT2, POU1F1, SGCZ, SLC6A6P1, MUTYH, RPS26P4, PRELID3BP6, RP11-532L16.1, TRAV4, RP11-126F18.2, CBX8, DDR2, MAP2K6, RP11-746P2.5,
MMRN1, TUBB7P, FGF21, SPRY2, SUDS3P1, HNF1B, CD1A, ABCD2, NPM1P33, RP11-485O14.1, ZBED10P, RP11-578F21.9, ARMC9, PRELID1P4, GLI1, MEIOB, VMO1, RP11-810K23.10, RP11-746P2.3, NCAM2, UBTFL10, MEF2B, HOXB2, GHC-602D8.2, RP11-428P16.3,
AP000647.3, AC078899.3, RP1-232L22__A.1, CPT1C, NR2F1, THUMPD1P1, HOXB4, MANSC4, TMOD4, CATSPER3, TYRP1, AP000648.6, RP11-1223D19.2, BAHCC1, ARL14EPL, TEX15, NES, PCDHGC5, RARG, CXXC4, C2CD4C, RBM17P4, ZNF584, TPT1P4, SALL4P7,
SNX18P5, RPS4XP3, FAM171B, RBPMS2, RP11-21I4.2, SCG2, CALHM4, CDC73, CDC50B, RP11-486A14.1, KB-1396H2.2, RP1-276J11.3, RP11-669B18.1, CTC-260E6.2, GJA3, SOCS2, OR4Q1P, RP11-466G12.3, FBP2, UGT3A2, MTHFD1L, ELOCP2, DNAJA1P1, MAB21L2, CTC-232H10.1,
RP11-338N12.1, RP11-77K12.5, FZD8, SLC25A41, C19orf18, NCAPGP2, RP11-131J4.12, MAP6, RP11-123C21.3, EZHIP, MAB21L1, RP5-1025A1.2, WDR45, RP11-885B4.2, TAAR4P, CHCHD3, OR5AC4P, RP11-445O16.2, RP11-745I13.1, YAP1P1, ALMS1P1, OR2H5P, PLPP7, VENTXP4, NR2E3,
RP11-378I6.2, AC092570.1, RP1-290I10.2, IGHV3-57, AC012493.1, FBXO36P1, MTND6P19, PTP4A1P6, RP4-792G4.3, KRT18P41, MIEN1, SUCLA2P3, OSBPL9P2, HMGB3P14, RP11-562A8.1, RP11-329J18.4, VN1R83P, SYPL2, VPS26AP1, CFH, OR10T1P, AC025263.3, RP11-392E22.5, RP11-34H11.3, TMSB4XP1,
RP11-728C8.1, AC243687.1, KB-1572G7.4, MADD, AP000351.3, AC026271.5, RPS4XP19, RP11-359H3.1, AC009474.1, YARS1, AKR1B1P1, RP11-339A11.1, FOXO1B, AC092013.1, UGT1A13P, CEP295NL, KDM4D, PWWP2AP1, MICE, ZFP64, LINC00265-3P, NGEF, RP11-606M12.1, CHST14, ZNF57,
SHISAL2B, SPRED2, ITPRIPL1, RP11-386I23.1, USP6, AC010091.1, ST13P10, MTCO2P21, GNG8, RP11-578F21.4, SIX1, RP11-33O4.2, RP11-12A20.12, SSX4, SSX4B, RP11-395G17.1, CTD-2522B17.8, RPL21P40, BRINP3, RPL5P20, RHOQP2, RP11-71H17.1, SNX18P1Y, CH17-140K24.5, SLIT2,
MRPL37P1, AC103563.7, ZNF318, RP5-837I24.1, RP11-175P19.2, TMEM268, KLHL11, CDC42EP5, ATMIN, BX842568.2, IGHV3OR16-6, ANKRD34A, SLC39A3, FANCC, RP11-203L2.3, ADAM20P2, HSP90AA4P, MCHR2, DHRS12, RP13-140E4.1, RP11-190A12.7, OR6F1, AC073135.4, RPL23AP2, HS3ST2,
RP11-436M15.1, PRRT1, MAGEE1, CTD-2206N4.4, HSPA8P3, PSAT1, BARX2, ZFP69B, RP11-113K21.3, OR1P1, VHLL, RP11-244K5.6, RPL21P123, PXT1, RP11-209A2.1, RPL21P18, RP11-423F24.3, MTHFD2P4, TERF1P2, RP11-1060J15.5, KAZALD1, SLC10A4, TBX2, OR10G7, RP11-41L14.1,
HMGB1P13, WBP11P1, HMGB3P12, CARS1P1, PSMC1P13, PELI3, ANXA13, FGFR3P1, RP11-810K23.9, SLC22A16, CTD-2126E3.5, OR7E161P, MTND1P35, RP5-1065J22.4, HTR2B, REXO1L4P, CTC-303L1.1, IQCB2P, LLNLF-173C4.2, OR4A1P, NF1P8, AC009477.7, PEBP1P1, RP11-123M21.2, ELOVL4
